Transcription factor: ZFP41 (ZFP41 zinc finger protein)
Species: Homo sapiens
Database: DoRothEA, low-confidence levels D and E
Confidence scale: A (highest, curated) to E (lowest, predicted from motifs or co-expression)

Confidence E, positive mode of regulation (427):
AAAS AARS2 ABCB8 ABCC10 ABCD1 ACAD10 ACAD9 ACTMAP ADAMTS13 AGBL5 AGPAT1 AGRN ALG12 AMDHD2 AMER1 ANAPC2 ANAPC5 ANKRD11 ANKRD52 ANKS6 AP3D1 AP5S1 ARHGAP33 ARHGEF11 ARHGEF18
ARMC7 ARVCF ASB13 ASB16 ATF6B ATG9A B4GALT7 BANP BCL9 BICRA BOLA1 BRAT1 BRD2 BRD3OS BTBD2 BTBD9 C15orf40 C19orf25 C19orf44 C19orf47 C22orf46P C2CD3 C2orf81 CABIN1 CACFD1
CACTIN CAD CAPN10 CCDC106 CCDC142 CCDC157 CCDC24 CCDC61 CCDC97 CCNH CDK20 CEP250 CEP89 CHERP CLBA1 CLCN2 CLCN7 COG4 COG8 COQ8B CPLANE2 CPSF7 CRTC1 CTBP1 CTNS
CUL9 CYB561A3 CYB561D1 DCAF11 DEDD2 DEF8 DENND1A DGCR2 DGCR8 DGKQ DHX30 DMAP1 DNAJB2 DNAL4 DPP9 DROSHA DYRK1B EDC3 EDC4 EHMT1 EHMT2 ELP5 ELP6 EML2 EP400
EPHB6 ERCC2 ERLIN2 EVI5L EXOC7 FAM193A FAM53A FAM86B1 FAM86C1P FAN1 FANCF FASTK FBRS FBXL18 FBXL19 FBXL9P FBXW9 FEM1A FIZ1 FRAT1 FRS3 GALNS GATD1 GFER GGA1
GLE1 GLI4 GLYR1 GNA11 GORASP1 GPAA1 GPR137 GPS1 GTF3C1 HARBI1 HCFC1 HDAC11 HERC2 HEXD HEXIM2 HIF1AN HPS1 HSD17B1 IBA57 IFT140 ING5 INO80E INPP5E INTS1 IPO13
IQCE IRF2BP1 IRF4 JADE2 JMJD4 JMJD8 JRK KAT14 KATNIP KDM4A KIAA2013 KLC4 KLHDC9 KLHL22 KRABD3 L3MBTL2 LARS2 LIMK1 LLGL1 LRP5 LRRC14 LSM14B LYSMD4 LZTR1 MAEA
MAZ MBD1 MBLAC1 MCRS1 MED22 MEGF8 METTL13 METTL21A METTL25B MIGA2 MINDY1 MKS1 MLLT1 MLST8 MLYCD MORN1 MRPL27 MRPL57 MS4A4E MTA1 MTG2 MTHFSD MVB12B MYG1 NAIF1
NCAPD2 NCAPD3 NCDN NDOR1 NDUFA3 NDUFV3 NELFB NEURL4 NF2 NKPD1 NLRX1 NPRL3 NSD1 NSUN5 NUBP2 NUDCD3 NUDT16L1 NUP62 OGFOD3 PARP10 PARP3 PCNX3 PCSK4 PDK2 PEPD
PI4KA PIGQ PIP4K2B PKD1 PKDREJ PLD3 PLXNA1 PLXNB2 PNMA8B POLDIP3 POLL POLR3H POMP PPP6R2 PRDM11 PRPF31 PRR12 PRRC2A PRRT3 PSEN2 PSKH1 PTDSS2 PYGO2 R3HCC1 RAB21
RAB5A RANBP3 RAP1B RBM14 RECQL4 RECQL5 REPIN1 RETREG2 RFX1 RFXANK RGP1 RHBDD3 RIC8A RITA1 RMND5B RNF123 RNF167 RNF220 RNF26 RPAP1 RPTOR RTL10 RXRA SAC3D1 SARM1
SCAF1 SCAP SCRIB SDR39U1 SEMA4F SENP3 SFXN5 SH2B1 SH3BP5L SH3GLB2 SHARPIN SIPA1L3 SIX5 SLC12A9 SLC25A11 SLC27A4 SLC33A2 SLC38A10 SLC46A1 SLC5A2 SLC68A1 SMG5 SMO SMUG1 SNAP47
SOCS7 SPATA25 SPDYE3 SPECC1L SPHK2 SPOUT1 SRCAP STK11IP STK25 SUGP1 SUOX SYMPK SZT2 TAB1 TADA3 TAF6 TAOK2 TARBP2 TARS2 TBC1D13 TBC1D9B TCHP TECPR1 TECPR2 TEX261
TEX264 THEM6 THOP1 THTPA TIGD5 TIRAP TKFC TM7SF2 TMEM101 TMEM129 TMEM161A TMEM177 TMEM201 TMEM203 TMEM250 TMEM79 TMEM94 TMUB2 TNFRSF14 TNRC18 TOM1L2 TONSL TOR2A TPRN TRAPPC12
TRAPPC14 TRAPPC2L TRIM28 TRIM41 TRIM65 TRMT2B TRMT44 TRRAP TSC2 TSLIG3C TSPAN33 TSPOAP1 TSSK6 TTLL11 TXLNA TYSND1 UBE3B UBL7 UBTF UFSP1 UNC119 UNK UPF1 USF2 USP19
USP20 VAC14 VMAC VPS9D1 WDR24 WDR5 WDR81 WDR83 WIZ XKR8 XYLT2 ZBTB3 ZBTB45 ZC3H4 ZC3H7B ZDHHC8 ZFTRAF1 ZNF132 ZNF135 ZNF142 ZNF205 ZNF213 ZNF319 ZNF341 ZNF362
ZNF414 ZNF425 ZNF444 ZNF446 ZNF497 ZNF500 ZNF517 ZNF618 ZNF646 ZNF653 ZNF687 ZNF696 ZNF70 ZNF707 ZNF74 ZNF740 ZNF746 ZNF764 ZNF768 ZNF771 ZNF777 ZNF786 ZNF837 ZNF862 ZNF865
ZSWIM1 ZSWIM9
